DZIP1 (DAZ interacting zinc finger protein 1)
Homo sapiens, ChEA3 tissue library, upper GI

Content: genes co-expressed with the factor in samples of this tissue

Co-expressed genes (300):
SDR16C6P, EEF1GP8, FABP5P2, RP11-270C12.3, AP000361.2, TTLL3, RPL7AP34, SURF2, RP11-106J23.1, CNN2P9, CCDC102A, THAP5, TBX2, SNCG, GPAT2, MAGEE2, CTD-2651B20.2, RPS23, TTC31, PDE11A, ZFP1, TMEM100, NPFF, KRT42P, RP11-324J13.1,
RP11-674I16.2, MRPL10, DPCD, KIRREL2, EID1, RPL13AP23, ZNF701, RP11-747H12.5, RPS2P24, TLK2P1, KRT8P15, RPL5P11, RP11-16E23.4, RP11-153I24.5, SPAG8, HCN1, ARK2C, RP11-209M4.1, AADACL3, RPL5P14, SLITRK6, GGT8P, RP1-96H9.5, RPL23P11, COL13A1,
CHSY1, MFAP4, ZNF253, SPRY4, RPL23AP65, MADCAM1, GAPDHP72, AL353898.1, FGF18, CACHD1, ZSCAN32, SIRPB1, SNAI2, CYP3A43, NDST4, CH17-431G21.1, AIRE, ROBO2, CDH12P2, BIRC2, LDLRAD3, PEX10, RP11-572F4.1, ARHGEF40, GPR63,
PWP1, TFPT, ATP1B4, BRD7P2, SNTG1, GLT8D2, CTC-479C5.12, RPL34, RIMKLBP2, MIA, PTN, HLA-DRB6, CPED1, ZNF114, RPL7AP31, SHISA7, RP11-140L24.3, RP11-134K1.2, AC004824.1, AC004824.2, ST13P10, TERB2, RP5-1065J22.2, AC016909.2, CTC-451P13.1,
ZEB2, RPL35P2, AC005722.4, GOT1L1, POGLUT2, PECR, B3GNT4, DACT3, ZNF43, TMEM68, RGR, MAPK6P2, MAPK7, LRP1B, RPL21P17, CLCF1, RP5-1118D24.2, PPIC, PEX3, VN2R3P, RPSAP14, RPL13AP25, AC087650.1, SARS2, SLC25A46,
FAM174B, RP11-706O15.8, GLI3, RP5-1028K7.3, SERPINE2, RP11-734J24.1, RPL32P33, SLCO1C1, RPL7P53, ALOX5, PMS2CL, RPS27P20, NPR2, SEL1L2, GAL3ST1, AC004556.1, RP3-405J10.5, ZKSCAN8P1, RPL7AP26, MRPL44, RPL7P49, ARFRP1, DNAAF10, GADD45GIP1, AZIN2,
FCF1P6, PCMTD1P2, RPL35AP19, STK38, RP11-44F21.4, ZNF554, EMP3, AMOT, GPR180, CCDC88A, TSHZ3, LYSMD3, CYS1, RPL18, RP11-365D9.1, RP11-341N2.5, ZNF415, RPS15A, IZUMO2, ZNF384, TEX56P, FRG1, TCF12, RPS17P2, H3P36,
RPS7P10, BTF3P8, CLEC2B, FAM43B, UQCC2, SMIM3, PRKAR1B, RPL12P38, NDN, SLC25A26, RP11-592N21.1, PLSCR2, AC022182.2, POTEJ, NOSIP, STIMATE-MUSTN1, NELL1, GRIN3B, TMEM167B, NR2F2, P3H3, CYTL1, RNF4, TCF21, GPX7,
RPS10P28, C2orf68, TXLNG, LTBP4, RP11-95P9.1, LCA5, HEMK2, RLF, AFG1L, MS4A5, ZNF576, ATP5PDP4, MMUT, CISH, MCTS2, ZNF785, INGX, SMIM13, GGPS1, TAFA2, RP11-244E17.1, COQ5, MAPDA, PLAAT4, ZNF347,
NKX2-3, RPL29P25, CDH11, HHIP, POLR3D, CNTN4, RPL23AP96, G0S2, HIC1, RP11-159H22.1, RUNX1T1, VPS4A, CWC27, COQ3, RPS27A, RHOBTB1, RP11-331F4.4, RPL10AP3, MAGED2, MEX3B, FZD1, MDM4, BLOC1S5, CCNY, PID1,
GOLGA8N, ZNHIT6, RPL23AP16, MCOLN2, NMNAT1, CLUHP3, HSPB1P1, ERGIC2, TBCA, RPL22L1, PXK, RPLP0P2, RPL18AP7, AC159540.14, AKR1E2, SCNN1D, RP11-80I15.1, NDUFAF4, RP11-119F7.3, SINHCAFP2, BEND6, RP11-883G10.1, NPIPA5, AC097713.5, ATG7,
NACA4P, UTP14C, FMO3, TMEM98, GAB1, ZNF503, MPLKIP, GSTZ1, DOC2A, CHRNE, BDNF, AC005086.2, MTRF1LP1, CFC1B, RPEL1, RP11-348H3.2, C10orf88, HPS3, SNX3, HGF, POMP, CEP78, RPS15AP3, ADGRL2, RPLP2
